AGO1 (Homo sapiens): relations recorded in MSigDB transcription factor motif sets

AGO1 has its expression controlled by EGR1; EGR2; EGR3; HNF1A; HNF4A; LEF1; MYOD1; MYOG; NHLH1; NKX2-1; NRF1; PAX4; RFX1; RUNX1; RUNX2; SP1; TCF3; TFDP1; VDR.